Organism: Homo sapiens
Source: Harmonizome dataset HPO Gene-Disease Associations
Set type: phenotype
Association: gene-phenotype associations by mapping disease genes to disease phenotypes
Measurement: association by data aggregation

Genes (34):
NIPBL, PIK3CA, STING1, PDSS1, SMARCA4, SMC3, ADA2, NOTCH1, ARID1A, AKT3, AGXT, RAD21, ARHGAP31, ARID1B, FTO, NSUN2, PTEN, RPS6KA3, EOGT, LIG4, CBS, DHCR7, HDAC8, PTDSS1, RBPJ,
SOX18, MYD88, SMARCE1, GUCY1A1, SOX11, SMARCB1, DDX11, SMC1A, DOCK6

Set: cutis marmorata
A reticular discoloration of the skin with cyanotic (reddish-blue appearing) areas surrounding pale central areas due to dilation of capillary blood vessels and stagnation of blood within the vessels. Cutis marmorata, also called livedo reticularis, generally occurs on the legs, arms and trunk and is often more severe in cold weather. (Human Phenotype Ontology, HP_0000965)
Link: http://compbio.charite.de/hpoweb/showterm?id=HP:0000965
